Organism: Homo sapiens
Source: Harmonizome dataset Sanger Dependency Map Cancer Cell Line Proteomics
Set type: cell line
Association: gene-cell line associations by differential expression of genes across cell lines
Measurement: protein expression by mass spectrometry

Higher abundance (97):
ADAMTS12 AFG2A AK4 AK9 ARGLU1 ATP2B3 B3GAT3 BSG C6orf120 CA9 CAND2 CCDC51 CDK4 CIC CKAP4 CMC1 CNTNAP1 COL6A1 COL6A2 CRELD1 CRTAP DLG1 DLGAP5 EARS2 ERLIN2
ESYT1 EXOSC7 FKBP14 FN1 FTSJ3 GFM2 GLB1 GLG1 GLT8D1 HARS2 HCCS HMGA2 HSPG2 ICAM1 KIAA0319L LAMC1 LARS2 M6PR MOGS MRC2 MRPS25 MRPS26 MRPS6 MSL3B MTMR11
NCSTN NOC2L NOC3L NOTCH2 NPTN OFD1 OS9 P3H1 P4HA1 P4HA2 PALS2 PBXIP1 PDHA1 PDHB PDIA5 PDK1 PDK3 PDS5A PEX14 PLCB4 PLD2 PLOD2 PMPCB PRAF2 PRKCSH
RAB11FIP1 RHOT2 RPN1 RWDD1 SARDH SCAMP3 SCO1 SNRPA SNRPD3 SNX33 SSBP1 STEAP3 SYNJ2BP TFB2M TICRR TNC TPM1 TSFM VMA12 WDR26 YPEL5 ZGPAT

Lower abundance (100):
- CLN6 (CLN6 transmembrane ER protein)
- CNOT2 (CCR4-NOT transcription complex subunit 2)
- TAOK1 (TAO kinase 1)
- NHLRC2 (NHL repeat containing 2)
- PKIG (cAMP-dependent protein kinase inhibitor gamma)
- GCC1 (GRIP and coiled-coil domain containing 1)
- NAA10 (N-alpha-acetyltransferase 10, NatA catalytic subunit)
- LINC00919 (long independently transcribed non-coding RNA 919)
- COG8 (component of oligomeric golgi complex 8)
- EDC3 (enhancer of mRNA decapping 3)
- TRMT5 (tRNA methyltransferase 5)
- WDR54 (WD repeat domain 54)
- GEMIN5 (gem nuclear organelle associated protein 5)
- SMNDC1 (survival motor neuron domain containing 1)
- RABIF (RAB interacting factor)
- RBMS1 (RNA binding motif single stranded interacting protein 1)
- MTMR12 (myotubularin related protein 12)
- CAMK2D (calcium/calmodulin dependent protein kinase II delta)
- PLCG1 (phospholipase C gamma 1)
- KIF11 (kinesin family member 11)
- SMURF1 (SMAD specific E3 ubiquitin protein ligase 1)
- TRIM16 (tripartite motif containing 16)
- ECM1 (extracellular matrix protein 1)
- PDRG1 (p53 and DNA damage regulated 1)
- PPIP5K2 (diphosphoinositol pentakisphosphate kinase 2)
- RPE (ribulose-5-phosphate-3-epimerase)
- FLJ31662
- PTRHD1 (peptidyl-tRNA hydrolase domain containing 1)
- GNAI1 (G protein subunit alpha i1)
- TPD52L1 (TPD52 like 1)
- PAAF1 (proteasomal ATPase associated factor 1)
- EIF4A2 (eukaryotic translation initiation factor 4A2)
- HSP90AB3P (heat shock protein 90 alpha family class B member 3, pseudogene)
- WDR13 (WD repeat domain 13)
- ROCK1 (Rho associated coiled-coil containing protein kinase 1)
- PREX1 (phosphatidylinositol-3,4,5-trisphosphate dependent Rac exchange factor 1)
- RNASEH2B (ribonuclease H2 subunit B)
- TOM1L2 (target of myb1 like 2 membrane trafficking protein)
- RALGAPA1 (Ral GTPase activating protein catalytic subunit alpha 1)
- ALG3 (ALG3 alpha-1,3- mannosyltransferase)
- CCDC9 (coiled-coil domain containing 9)
- GMPPA (GDP-mannose pyrophosphorylase A)
- OTUD6B (OTU deubiquitinase 6B)
- CXCL11 (C-X-C motif chemokine ligand 11)
- CIAO1 (cytosolic iron-sulfur assembly component 1)
- SLC35E1 (solute carrier family 35 member E1)
- MAP7D2 (MAP7 domain containing 2)
- CDK18 (cyclin dependent kinase 18)
- TLR3 (toll like receptor 3)
- TAF5 (TATA-box binding protein associated factor 5)
- COMMD5 (COMM domain containing 5)
- WAS (WASP actin nucleation promoting factor)
- SCUBE1 (signal peptide, CUB domain and EGF like domain containing 1)
- CBLL1 (Cbl proto-oncogene like 1)
- NUDT3 (nudix hydrolase 3)
- MTMR1 (myotubularin related protein 1)
- BABAM1 (BRISC and BRCA1 A complex member 1)
- CIROZ (ciliated left-right organizer protein containing ZP-N domains)
- LARP4B (La ribonucleoprotein 4B)
- MIA2 (MIA SH3 domain ER export factor 2)
- NOL12 (nucleolar protein 12)
- DUSP23 (dual specificity phosphatase 23)
- LSR (lipolysis stimulated lipoprotein receptor)
- NCOA1 (nuclear receptor coactivator 1)
- CRIP2 (cysteine rich protein 2)
- WASF2 (WASP family member 2)
- CELSR1 (cadherin EGF LAG seven-pass G-type receptor 1)
- ABCC5 (ATP binding cassette subfamily C member 5)
- RABEPK (Rab9 effector protein with kelch motifs)
- PTPN12 (protein tyrosine phosphatase non-receptor type 12)
- DRG1 (developmentally regulated GTP binding protein 1)
- KTI12 (KTI12 chromatin associated homolog)
- UBE2C (ubiquitin conjugating enzyme E2 C)
- TRMT1 (tRNA methyltransferase 1)
- LTV1 (LTV1 ribosome biogenesis factor)
- GSPT2 (G1 to S phase transition 2)
- NAAA (N-acylethanolamine acid amidase)
- ENO1 (enolase 1)
- RBM45 (RNA binding motif protein 45)
- XPO7 (exportin 7)
- OSBP (oxysterol binding protein)
- UBAP2 (ubiquitin associated protein 2)
- BCL2L1 (BCL2 like 1)
- ZNF148 (zinc finger protein 148)
- TPMT (thiopurine S-methyltransferase)
- PCM1 (pericentriolar material 1)
- CDC123 (cell division cycle 123)
- COA1 (cytochrome c oxidase assembly factor 1)
- MAD2L2 (mitotic arrest deficient 2 like 2)
- LOC105375484 (uncharacterized LOC105375484)
- FNBP4 (formin binding protein 4)
- UBQLN2 (ubiquilin 2)
- UBA7 (ubiquitin like modifier activating enzyme 7)
- WNK1 (WNK lysine deficient protein kinase 1)
- SAP130 (Sin3A associated protein 130)
- SCOC (short coiled-coil protein)
- UPF1 (UPF1 RNA helicase and ATPase)
- KEAP1 (kelch like ECH associated protein 1)
- IFT27 (intraflagellar transport 27)
- ANKRD17 (ankyrin repeat domain 17)

Set: D-423MG
Link: https://cellmodelpassports.sanger.ac.uk/passports/SIDM00209
